# nerve growth factor receptor activity (GO:0010465)

Organism: Mus musculus
Source: miEAA, GO Annotations indirect mature

microRNAs (15):
- mmu-miR-344e-3p
- mmu-miR-669m-3p
- mmu-miR-410-3p
- mmu-miR-466d-3p
- mmu-miR-297b-3p
- mmu-miR-466n-3p
- mmu-miR-362-3p
- mmu-miR-466e-3p
- mmu-miR-344d-3p
- mmu-miR-329-3p
- mmu-miR-466a-3p
- mmu-miR-142a-5p
- mmu-miR-466i-3p
- mmu-miR-340-5p
- mmu-miR-467g
